Gene set: PC(20:5(5Z,8Z,11Z,14Z,17Z)/22:4(7Z,10Z,13Z,16Z))
Species: Homo sapiens
Database: Harmonizome dataset HMDB Metabolites of Enzymes
Link: http://www.hmdb.ca/metabolites/HMDB08515
Set type: metabolite
Association: protein-metabolite associations by manual literature curation
Measurement: association by literature curation

Genes (77):
- ABCB4 (ATP binding cassette subfamily B member 4)
- APOA5 (apolipoprotein A5)
- ARFGAP1 (ARF GTPase activating protein 1)
- ATP10A (ATPase phospholipid transporting 10A (putative))
- ATP10B (ATPase phospholipid transporting 10B (putative))
- ATP10D (ATPase phospholipid transporting 10D (putative))
- ATP11A (ATPase phospholipid transporting 11A)
- ATP11B (ATPase phospholipid transporting 11B (putative))
- ATP11C (ATPase phospholipid transporting 11C (ATP11C blood group))
- ATP8A1 (ATPase phospholipid transporting 8A1)
- ATP8A2 (ATPase phospholipid transporting 8A2)
- ATP8B1 (ATPase phospholipid transporting 8B1)
- ATP8B2 (ATPase phospholipid transporting 8B2)
- ATP8B3 (ATPase phospholipid transporting 8B3)
- ATP8B4 (ATPase phospholipid transporting 8B4 (putative))
- ATP9A (ATPase phospholipid transporting 9A)
- BDH1 (3-hydroxybutyrate dehydrogenase 1)
- CEPT1 (choline/ethanolamine phosphotransferase 1)
- CHKA (choline kinase alpha)
- CHPT1 (choline phosphotransferase 1)
- CLC (Charcot-Leyden crystal galectin)
- LCAT (lecithin-cholesterol acyltransferase)
- LPCAT1 (lysophosphatidylcholine acyltransferase 1)
- LPCAT2 (lysophosphatidylcholine acyltransferase 2)
- LPCAT3 (lysophosphatidylcholine acyltransferase 3)
- LRAT (lecithin retinol acyltransferase)
- LYPLA1 (lysophospholipase 1)
- LYPLA2 (lysophospholipase 2)
- MOGAT2 (monoacylglycerol O-acyltransferase 2)
- PCTP (phosphatidylcholine transfer protein)
- PCYT1A (phosphate cytidylyltransferase 1A, choline)
- PCYT1B (phosphate cytidylyltransferase 1B, choline)
- PEBP1 (phosphatidylethanolamine binding protein 1)
- PEBP4 (phosphatidylethanolamine binding protein 4)
- PEMT (phosphatidylethanolamine N-methyltransferase)
- PITPNA (phosphatidylinositol transfer protein alpha)
- PITPNB (phosphatidylinositol transfer protein beta)
- PITPNM1 (phosphatidylinositol transfer protein membrane associated 1)
- PITPNM2 (phosphatidylinositol transfer protein membrane associated 2)
- PITPNM3 (PITPNM family member 3)
- PLA2G10 (phospholipase A2 group X)
- PLA2G12A (phospholipase A2 group XIIA)
- PLA2G12B (phospholipase A2 group XIIB)
- PLA2G15 (phospholipase A2 group XV)
- PLA2G1B (phospholipase A2 group IB)
- PLA2G2A (phospholipase A2 group IIA)
- PLA2G2C (phospholipase A2 group IIC)
- PLA2G2D (phospholipase A2 group IID)
- PLA2G2E (phospholipase A2 group IIE)
- PLA2G2F (phospholipase A2 group IIF)
- PLA2G3 (phospholipase A2 group III)
- PLA2G4A (phospholipase A2 group IVA)
- PLA2G4B (phospholipase A2 group IVB)
- PLA2G4C (phospholipase A2 group IVC)
- PLA2G4D (phospholipase A2 group IVD)
- PLA2G4E (phospholipase A2 group IVE)
- PLA2G4F (phospholipase A2 group IVF)
- PLA2G5 (phospholipase A2 group V)
- PLA2G6 (phospholipase A2 group VI)
- PLB1 (phospholipase B1)
- PLCD3 (phospholipase C delta 3)
- PLD1 (phospholipase D1)
- PLD2 (phospholipase D2)
- PLD3 (phospholipase D family member 3)
- PLD4 (phospholipase D family member 4)
- PLD6 (phospholipase D family member 6)
- PLSCR1 (phospholipid scramblase 1)
- PLSCR2 (phospholipid scramblase 2)
- PLSCR3 (phospholipid scramblase 3)
- PLSCR4 (phospholipid scramblase 4)
- PLSCR5 (phospholipid scramblase family member 5)
- PLTP (phospholipid transfer protein)
- PNPLA6 (patatin like domain 6, lysophospholipase)
- PTDSS1 (phosphatidylserine synthase 1)
- SCGB1A1 (secretoglobin family 1A member 1)
- SGMS1 (sphingomyelin synthase 1)
- SGMS2 (sphingomyelin synthase 2)
